Organism: Homo sapiens
Source: ChEA3 tissue library, fibroblast
Content: genes co-expressed with the factor in samples of this tissue

Co-expressed genes (300):
B3GNT3, STX3, SSU72L4, SSU72L6, BHLHA9, SDR16C5, TCF15, RP11-321E2.10, ASCL2, RP11-380I10.3, TSSK1A, RP11-432M8.11, PRAMEF4, SHISA8, SSU72L5, MBD3L5, PRAMEF28P, TLX3, PRAMEF36P, SPINT1, PFN3, AC243734.1, RP13-177J6.1, RP13-177J6.2, PRAMEF9,
OR13J1, ENO2, RHOXF1P1, PRAMEF26, RP11-72M10.5, STXBP2, JAG2, LL0YNC03-29C1.1, SEMA4D, PRAMEF11, RP11-321E2.13, HLA-C, GABRQ, NRROS, MBD3L2, TRBV27, AP000859.4, LSR, CNN2P3, FKBP4P2, PIK3CB, HMX1, NEU1, PNMA3, TRAV8-6,
TRGJP2, RP11-554D14.4, POR, CDC42BPG, TRAJ45, PRAMEF10, RP11-1292F20.1, SLC25A15P1, PRAMEF2, IGLCOR22-1, RP11-433O3.1, RP1-225L15.1, SLC37A1, KB-1125A3.14, GPR25, LY6L, LINC03052, RP1-63P18.2, PRAMEF5, PRAMEF7, KCNK13, RP11-518K17.4, RP11-169I9.2, CCNB1IP1P2, ARHGAP45,
RP11-468N14.7, C2CD4C, RP4-801G22.2, GRXCR1, TMEM278, PCDH1, FAM236A, TRAPPC2P4, DLGAP3, CST9LP2, TRGJP1, RP11-510N19.3, IGKV2OR22-4, CGN, HELT, XXBAC-BPG248L24.10, RP11-432M8.9, RP11-321E2.6, UBE2O, RP11-104D21.1, AP000350.8, IMP3P1, RP11-312B18.1, SYT3, AP000350.7,
RP11-63N3.2, TRDJ3, RP11-536C10.9, CADM4, TRAV17, LL22NC03-75A1.9, LARGE2, AC027124.3, CEBPE, RP11-1166P10.8, RP11-144A16.5, RPL39P31, AC027124.2, RP13-650G11.1, RP11-160K17.1, CTC-788C1.2, DOLPP1, AC073987.2, TRDJ2, TUBB1P2, KRTAP10-13P, KRTAP12-4, KRTAP19-2, MAGEA13P, AC151960.1,
RP11-143N13.4, TRGJ1, TRGJ2, KIRREL2, IGLV3-29, AC005777.3, DEFB117, AP1B1P2, AMELY, RP13-324D24.1, RHOXF1P2, RP11-208C17.4, AL139333.1, DEFA11P, CHST8, AC133104.2, MTND2P3, TRAJ53, RP5-901A4.5, RP11-27G13.5, RP11-215I16.1, RP11-87N24.1, TRMT112P1, FTH1P6, RP13-34L8.8,
CYP2C60P, RP11-113D6.9, SLC3A2, ZDHHC20P3, RP11-776A13.4, CYP4A44P, RP11-561N12.5, RP11-250H24.7, RP11-448N3.1, CTD-3093M3.1, TRBV7-1, AC009491.2, MTND4LP31, TRAJ4, AP000351.4, AF254982.2, TRAJ1, RP11-813B8.2, TRAJ28, MTND4LP19, RP11-378N18.1, AP000457.2, RP11-433B3.1, STH, RP5-1116H23.1,
RP11-362B23.1, TRAJ8, RP11-703I16.2, RP3-491M17.1, RP5-1021I20.7, RP11-1217F2.20, AC010655.1, ELOCP23, RP11-641A6.8, CTB-127M13.1, CYP4F36P, RP11-478H13.4, SYNDIG1L, IGHV3OR16-10, RP11-21I4.4, AC079780.3, DNAJC19P4, RP11-167P23.4, RP11-693N9.1, RP11-212D3.2, CTD-2526A2.5, TRIAP1P1, TRAJ59, IGKV2OR2-7, IGKV2OR2-7D,
FAAH, USP9YP34, RPEP5, RP11-118E9.1, RP11-23B7.4, RP11-358N4.5, RP11-285A15.1, KRTAP20-3, RP1-118J21.24, CDY12P, CDY13P, DUX4L1, DUX4L2, DUX4L3, DUX4L5, DUX4L6, AC004386.3, RP5-1114G22.1, SLC20A1P2, TRBV23-1, RP11-435I10.6, RPL12P3, TRBV3-2, IGHV8-51-1, TRBV6-1,
RP11-76E17.1, RP11-408E5.8, CTD-2151A2.3, RPL32P14, AC010518.2, RP11-275O4.4, CYP3A54P, GU182351.11, IGHVII-53-1, IGHV1OR16-4, RP4-657M3.2, CYP4A43P, RP11-448N11.3, HMGN1P32, CTD-2194M22.1, RP11-543F8.3, IGHJ2P, IGHVII-26-2, IGHVII-33-1, IGLV3-30, RP11-163I18.2, RP11-443C10.3, TSPY14P, RP11-557C9.3, SNRPFP3,
TRAJ48, UBE2V1P10, RP11-432M8.20, CDY2B, RP11-475F14.1, RP5-1051D14.2, CTB-83J4.3, IGKV2-10, IGKV2OR2-1, RP11-593P24.4, MTCO1P56, RP11-139F9.1, RP11-344N17.13, RP11-42I10.3, RP11-790L1.3, RP11-812E19.12, YWHAEP2, MTND3P20, RP11-5K16.3, RP11-762J3.1, IGHD2OR15-2A, IGHD2OR15-2B, AC005042.1, AC006499.9, AC007322.5,
AC008622.1, AC008641.1, AC008746.10, AC010154.2, AC010518.3, AC011380.1, AC012363.1, AC015818.6, AC016734.1, AC017019.1, AC018902.1, AC022210.1, AC026449.1, AC055866.1, AC063956.1, AC063956.2, AC069499.1, AC073130.2, AC087499.8, AC098784.1, AC104581.1, AC105009.1, AL135842.1, AL138751.1, AL158839.1

Transcription factor: GSC2 (goosecoid homeobox 2)
